15496427-Table4
Homo sapiens, Harmonizome dataset GeneSigDB Published Gene Signatures

Study: PMID:15496427
Link: http://genesigdb.org/genesigdb/signaturedetail.jsp?signatureId=15496427-Table4
Set type: PubMedID
Association: gene-PubMedID associations by PubMedID of publication reporting gene signature
Measurement: association by data aggregation

Genes (46):
ACBD3, AREG, ARFIP2, ASPM, AVEN, BCAT1, CCNY, CD9, CERT1, CORO1C, CPSF6, DHRS13, DIS3, DUSP3, EGR2, EIF4EBP2, EIPR1, EMC8, ENTR1, FEZ2, GCLC, GPN1, KIF3C, KRT13, LRRC8A,
MRPS9, MTMR11, OSMR, PDGFRL, PDZK1, PHLDA2, PIGK, PLBD1, PRKACA, PSME3IP1, RBM7, RO60, SIK1, SLC35F2, SNX13, SRRM1, TMED4, TOMM7, UFL1, UTP18, ZNF12
